Organism: Saccharomyces cerevisiae
Source: YeastEnrichr library GO Molecular Function 2018
Set type: genes annotated to a Gene Ontology molecular function

Genes (77):
SSB1, ECM10, SRP101, HSP104, SSE1, SRS2, RHO4, CDC3, VPS33, RBK1, RAS2, RHO1, NEW1, RHO3, CDC12, SEC4, HMI1, MSH6, LHS1, TUB2, YTA12, MSH2, SSA1, RLI1, TEF1,
SSZ1, TUB4, PGK1, RBG1, GEM1, SSA2, TSR1, YLF2, VPS4, RHO2, SSQ1, TUB1, CDC123, BUD4, ARF1, MCX1, CDC6, SKI7, GCD11, MSS1, SHS1, ARL1, CRS1, DYN1, ORC5,
CDC42, ARP3, ARP2, ORC1, SSA3, FOL2, BMS1, NOG1, TEF2, SSB2, RBG2, PMS1, TDA10, GTR2, FUN12, SMC2, MLH1, KAR2, ARF3, CDC11, SRP102, ARF2, SSA4, MCM7, TUB3,
RHO5, SSC1

Gene list: purine ribonucleoside triphosphate binding (GO:0035639)
